regulation of interleukin-1-mediated signaling pathway
Mus musculus, Gene Ontology annotations

Any process that modulates the frequency, rate or extent of interleukin-1-mediated signaling pathway.

Identifier: GO:2000659
Synonyms: regulation of IL-1-mediated signaling pathway; regulation of interleukin-1-mediated signalling pathway
Parent terms: is a regulation of cytokine-mediated signaling pathway
Regulates: regulates interleukin-1-mediated signaling pathway
Child terms with annotated genes: negative regulation of interleukin-1-mediated signaling pathway (6); positive regulation of interleukin-1-mediated signaling pathway (1)
Aspect: biological process
Evidence codes: IEA electronic annotation; IMP mutant phenotype; ISO sequence orthology; ISS sequence or structural similarity

Genes annotated directly (2):
- Vrk2 (vaccinia related kinase 2): involved in, ISS; IEA; ISO
- Zbp1 (Z-DNA binding protein 1): involved in, IMP PMID:31630209

Further genes annotated to more specific terms (7):
- Il1r1 (interleukin 1 receptor, type I)
- Il1r2 (interleukin 1 receptor, type II)
- Il1rn (interleukin 1 receptor antagonist)
- Il6 (interleukin 6)
- Otud4 (OTU domain containing 4)
- Sigirr (single immunoglobulin and toll-interleukin 1 receptor (TIR) domain)
- Tax1bp1 (Tax1 (human T cell leukemia virus type I) binding protein 1)
